# GOMF_ATPASE_COUPLED_INTRAMEMBRANE_LIPID_CARRIER_ACTIVITY

Organism: Mus musculus
Source: MSigDB 2026.2.Mm, GO molecular function

ATPase-coupled intramembrane lipid carrier activity

Members (28):
Atp8b1, Abca1, Atp8b2, Tmem30a, Atp8b4, Atp10a, Abcb1b, Atp11c, Atp8b3, Abca3, Atp9a, Abca4, Abca7, Abcb4, Abcg1, Atp8a2, Atp8b5, Abca12, Abcb1a, Atp8a1, Rft1, Abca2, Atp10b, Atp11a, Atp9b,
Atp11b, Mfsd2a, Tmem30b

Exact source: GO:0140326
